Gene list: HIPK1
Species: Homo sapiens
Database: Harmonizome dataset PhosphoSitePlus Substrates of Kinases
Description: homeodomain interacting protein kinase 1. The protein encoded by this gene belongs to the Ser/Thr family of protein kinases and HIPK subfamily. It phosphorylates homeodomain transcription factors and may also function as a co-repressor for homeodomain transcription factors. Alternative splicing results in four transcript variants encoding four distinct isoforms. [provided by RefSeq, Jul 2008] (NCBI Entrez Gene Database, 204851)
Link: http://www.ncbi.nlm.nih.gov/gene/204851
Set type: kinase
Association: substrate-kinase associations from low-throughput or high-throughput phosphoproteomics data
Measurement: association by data aggregation

Genes (2):
DAXX, PAGE4
